# EIF2AK3 (eukaryotic translation initiation factor 2 alpha kinase 3)

Organism: Homo sapiens
Source: PTMsigDB
Category: kinase substrate sites from in vitro kinase-to-phosphosite screens

Substrates and sites (16):
- ACIN1 (apoptotic chromatin condensation inducer 1): S525
- BTF3 (basic transcription factor 3): S201
- CLTA (clathrin light chain A): S123
- EIF2AK3 (eukaryotic translation initiation factor 2 alpha kinase 3): S715
- FTSJ3 (FtsJ RNA 2'-O-methyltransferase 3): S688
- INF2 (inverted formin 2): S1202
- MYH9 (myosin heavy chain 9): S1713; S1915; S1892; T1151; T1155
- NOLC1 (nucleolar and coiled-body phosphoprotein 1): S638; S644
- NUCKS1 (nuclear casein kinase and cyclin dependent kinase substrate 1): S144
- PTMA (prothymosin alpha): T13
- PYM1 (PYM1 exon junction complex associated factor): T121
- RPS28 (ribosomal protein S28): T38
- RRP1B (ribosomal RNA processing 1B): S374
- TPM4 (tropomyosin 4): T241
- VIM (vimentin): S459
- YBX1 (Y-box binding protein 1): S313
